Organism: Homo sapiens
Source: ChEA3 tissue library, skin
Content: genes co-expressed with the factor in samples of this tissue

Co-expressed genes (300):
WNT7A, PLEK2, CYP27B1, CARD10, PTHLH, SLC38A5, XDH, LAMA3, SH2D5, SOX15, FERMT1, ANXA3, MDFI, CD1D, RTKN, S100A14, RPS6KA1, IL1A, PROSER2, PXN, CT62, MST1R, OCIAD2, ITGB4, FGFBP1,
EFNB1, GJB3, TGM4, BNC1, LIPG, TMEM40, ELMO3, PLAU, RP11-456N14.6, CNKSR1, KDF1, KIAA0040, KRT5, S100A16, BAK1, S100A10, GNA15, PKP2, ARRDC1, MAPKAPK3, ANXA8, TMEM102, TMBIM1, GALE, SERINC2,
CBLC, ADAM8, DSCAM, TGFA, GJB5, TNFSF9, SLC2A9, TSPAN1, ARHGEF16, LAMB3, C19orf33, RPS6KA4, GPR87, CDH3, GALNT3, CTB-60B18.23, GALNT14, PORCN, TNS4, RHOD, PRKCZ, TNFRSF10A, UNGP3, KRT8, CDCP1,
COL4A6, CAPN1, KRTCAP3, SH3BP1, PRRG2, SPINT2, MISP, SFN, NLRP3P1, COL17A1, ITGA6, AJUBA, FSCN1, S100A2, SDC1, NPM3, DUSP7, AREG, AP1M2, FSTL3, UGT1A6, ARTN, GREP1, MVD, CITED4,
PACSIN3, B3GNT3, BAIAP2L1, TUBA4A, AP1S1, HMCES, FLRT3, TMEM265, STXBP2, ITGA3, IRF6, TSTD1, PCSK9, AHCY, GALNT18, JPT1, RASSF7, ITGB6, SACK1H, RAC2, THOC3, ADAM15, PMEPA1, SEC14L2, TMEM238,
ZBTB45P2, TINAGL1, MROH6, FBXO2, MT1E, TBC1D2, DOK7, INPP5D, FLNB, HOMER3, C1orf116, CAB39, GSDME, MOB3B, EI24, SLAMF9, EPN3, BIK, ACOT7, KREMEN2, JPT2, LIMK2, C1orf74, CCNO, MT2A,
MYH16, EFHD2, PRSS21, VAV2, DAPP1, CLMB, LAMC2, ATP13A2, TMEM139, CKMT1A, SERPINF2, TNFRSF6B, SEMA3F, SH3TC1, LGALS9B, DDR1, PADI3, BCL2L1, ARHGEF28, SLC35F3, FPGS, YDJC, GTF2H4, HOXC13, DEF6,
RP4-539M6.19, PI4K2A, ACSS2, ANXA8L1, CPA2, ST14, DIAPH1, ZNF296, PDLIM1, RP11-423H2.1, TMEM141, PTGFRN, VAMP8, SLC20A2, HCG4, RAP1GAP2, RP1-186E20.1, RTN4R, ARL4C, SH2D2A, LSR, ESRRA, DHDH, KRT6A, FTSJ1,
IL23A, LAD1, OVOL2, GPR39, ZFP57, EPHA2, SLC25A39, MVK, HES2, GADD45A, MAP2K1, PITPNC1, AFAP1L2, PLCH2, PROCR, DDIT4, FLII, EHD4, SERPINB5, SLC10A2, C2CD4C, PYGB, CCND2, VPS37B, DVL1,
PLEKHG3, KRT16P5, PKP3, PRMT5, SSH3, FST, PYGL, RLN2, FDPS, SLC4A11, GIPC1, DHCR7, TBL3, RP11-763B22.3, CKMT1B, IRX4, DPP3, LYLDT1, HOXA1, KLF16, GJB4, AGRN, RNASEH2CP1, PTPN1, TM7SF3,
NET1, SLC16A13, ITGA2, MYC, CARD11, GSS, COL9A2, GSTP1, MICALL1, DNAJC5, IL4R, APEH, SLC7A5, AAGAB, GOT2, LEMD1, ZMYND19, SMTN, FGF11, PIP4K2C, STAMBP, CRYBB3, PPP1R14B, TRAPPC3, DGKA,
CDIP1, ALDH4A1, TNFRSF12A, RP4-742C19.12, TNFRSF21, CHTF8, CDA, LPAR5, ADORA2B, ZBTB45P1, PLXNA2, TTLL12, CHST15, CLTB, TSPAN17, KRT7, SPINT1, ALDH1A3, PPP4R1, PRICKLE3, EPS8L2, VGLL1, FXYD3, TXNDC17, F12

Transcription factor: ZBED2 (zinc finger BED-type containing 2)
